GOBP_MITOTIC_CENTROSOME_SEPARATION
Mus musculus, MSigDB 2026.2.Mm, GO biological process

mitotic centrosome separation

Exact source: GO:0007100

Members (12):
Aurka, Cep85, Chek1, Kif11, Map9, Nde1, Ndel1, Nek2, Nsfl1c, Nup62, Ranbp1, Ubxn2b
